Organism: Danio rerio
Source: FishEnrichr library KEGG 2019
Set type: genes taking part in a curated pathway

Genes (96):
- akt1 (AKT serine/threonine kinase 1)
- akt2 (AKT serine/threonine kinase 2)
- akt2l (v-akt murine thymoma viral oncogene homolog 2, like)
- akt3a (AKT serine/threonine kinase 3a)
- akt3b (AKT serine/threonine kinase 3b)
- casp10 (caspase 10, apoptosis-related cysteine peptidase)
- casp8 (caspase 8, apoptosis-related cysteine peptidase)
- ccl39.6 (chemokine (C-C motif) ligand 39, duplicate 6)
- cd40 (CD40 molecule, TNF receptor superfamily member 5)
- chuk (component of inhibitor of nuclear factor kappa B kinase complex)
- crfb2 (cytokine receptor family member b2)
- ctsk (cathepsin K)
- cxcl11.1 (C-X-C motif chemokine ligand 11, tandem duplicate 1)
- cxcl8a (C-X-C motif chemokine ligand 8a)
- cxcl8b.3 (C-X-C motif chemokine ligand 8b, tandem duplicate 3)
- fadd (Fas associated via death domain)
- fosaa (Fos proto-oncogene, AP-1 transcription factor subunit a)
- fosab (Fos proto-oncogene, AP-1 transcription factor subunit b)
- ifnphi1 (interferon phi 1)
- ifnphi3 (interferon phi 3)
- ikbkb (inhibitor of nuclear factor kappa B kinase subunit beta)
- ikbke (inhibitor of nuclear factor kappa B kinase subunit epsilon)
- ikbkg (inhibitor of nuclear factor kappa B kinase regulatory subunit gamma)
- il10rb (interleukin 10 receptor subunit beta)
- il12a (interleukin 12a)
- il12ba (interleukin 12Ba)
- il1b (interleukin 1, beta)
- il6 (interleukin 6 (interferon, beta 2))
- irak1 (interleukin 1 receptor associated kinase 1)
- irak4 (interleukin 1 receptor associated kinase 4)
- irf3 (interferon regulatory factor 3)
- irf5 (interferon regulatory factor 5)
- irf7 (interferon regulatory factor 7)
- jun (Jun proto-oncogene, AP-1 transcription factor subunit)
- map2k1 (mitogen-activated protein kinase kinase 1)
- map2k2a (mitogen-activated protein kinase kinase 2a)
- map2k2b (mitogen-activated protein kinase kinase 2b)
- map2k4a (mitogen-activated protein kinase kinase 4a)
- map2k4b (mitogen-activated protein kinase kinase 4b)
- map2k6 (mitogen-activated protein kinase kinase 6)
- map2k7 (mitogen-activated protein kinase kinase 7)
- map3k7 (mitogen-activated protein kinase kinase kinase 7)
- map3k8 (mitogen-activated protein kinase kinase kinase 8)
- mapk1 (mitogen-activated protein kinase 1)
- mapk10 (mitogen-activated protein kinase 10)
- mapk11 (mitogen-activated protein kinase 11)
- mapk12a (mitogen-activated protein kinase 12a)
- mapk12b (mitogen-activated protein kinase 12b)
- mapk13 (mitogen-activated protein kinase 13)
- mapk14a (mitogen-activated protein kinase 14a)
- mapk14b (mitogen-activated protein kinase 14b)
- mapk3 (mitogen-activated protein kinase 3)
- mapk8a (mitogen-activated protein kinase 8a)
- mapk8b (mitogen-activated protein kinase 8b)
- mapk9 (mitogen-activated protein kinase 9)
- myd88 (MYD88 innate immune signal transduction adaptor)
- nfkb1 (nuclear factor of kappa light polypeptide gene enhancer in B-cells 1)
- nfkbiaa (nuclear factor of kappa light polypeptide gene enhancer in B-cells inhibitor, alpha a)
- nfkbiab (nuclear factor of kappa light polypeptide gene enhancer in B-cells inhibitor, alpha b)
- pik3ca (phosphatidylinositol-4,5-bisphosphate 3-kinase, catalytic subunit alpha)
- pik3cb (phosphatidylinositol-4,5-bisphosphate 3-kinase, catalytic subunit beta)
- pik3cd (phosphatidylinositol-4,5-bisphosphate 3-kinase, catalytic subunit delta)
- pik3r1 (phosphoinositide-3-kinase, regulatory subunit 1 (alpha))
- pik3r2 (phosphoinositide-3-kinase, regulatory subunit 2 (beta))
- pik3r3b (phosphoinositide-3-kinase, regulatory subunit 3b (gamma))
- rac1a (Rac family small GTPase 1a)
- rac1b (Rac family small GTPase 1b)
- rac1l (Rac family small GTPase 1, like)
- rela (RELA proto-oncogene, NF-kB subunit a)
- ripk1l (receptor (TNFRSF)-interacting serine-threonine kinase 1, like)
- si:ch211-153j24.3 (si:ch211-153j24.3)
- stat1a (signal transducer and activator of transcription 1a)
- stat1b (signal transducer and activator of transcription 1b)
- tab1 (TGF-beta activated kinase 1/MAP3K7 binding protein 1)
- tab2 (TGF-beta activated kinase 1 (MAP3K7) binding protein 2)
- tbk1 (TANK-binding kinase 1)
- ticam1 (TIR domain containing adaptor molecule 1)
- tirap (toll-interleukin 1 receptor (TIR) domain containing adaptor protein)
- tlr1 (toll-like receptor 1)
- tlr2 (toll-like receptor 2)
- tlr3 (toll-like receptor 3)
- tlr4al (toll-like receptor 4a, like)
- tlr4ba (toll-like receptor 4b, duplicate a)
- tlr4bb (toll-like receptor 4b, duplicate b)
- tlr5a (toll-like receptor 5a)
- tlr5b (toll-like receptor 5b)
- tlr7 (toll-like receptor 7)
- tlr8a (toll-like receptor 8a)
- tlr8b (toll-like receptor 8b)
- tlr9 (toll-like receptor 9)
- tnfa (tumor necrosis factor a (TNF superfamily, member 2))
- tollip (toll interacting protein)
- traf3 (TNF receptor-associated factor 3)
- traf6 (TNF receptor-associated factor 6)
- zgc:171775 (zgc:171775)
- zmp:0000001127 (zmp:0000001127)

Gene list: Toll-like receptor signaling pathway
